Organism: Danio rerio
Source: Gene Ontology annotations
Aspect: molecular function
Evidence codes: IEA electronic annotation; ISS sequence or structural similarity

Genes annotated directly (1):
- large1 (LARGE xylosyl- and glucuronyltransferase 1): enables, ISS

Genes annotated directly: enables, IEA (32):
alg6, b3galnt2, b3galt10.2, b3galt1a, b3galt4, b3gnt2a, b3gnt2b, b3gnt2l, b3gnt3.1, b3gnt3.2, b3gnt3.3, b3gnt5a, b3gnt5b, b3gnt9, b4galnt1b, b4galnt2.1, chs1, chs3, chs4, fut8a, fut8b, gbgt1l2, gbgt1l3, gbgt1l5, gbgt1l6,
gbgt1l8, im:7140096, im:7160088, si:dkey-160o24.3, si:dkey-175m17.6, zgc:92907, zmp:0000001331

Further genes annotated to more specific terms (136):
agla, aglb, alg10, alg11, alg13, alg2, alg5, alg9, b3gat1a, b3gat1b, b3gat3, b4galnt3a, b4galnt3b, b4galnt4a, b4galnt4b, b4galt1, b4galt2, b4galt3, b4galt4, b4galt5, b4galt7, b4gat1, c1galt1a, c1galt1b, c1galt1la,
c1galt1lb, colgalt1a, colgalt1b, colgalt2a, colgalt2b, csgalnact1a, csgalnact2, eogt, ext1a, ext1b, ext1c, ext2, extl3, ft1, ft2, fut7, fut9b.1, fut9b.2, fut9b.3, fut9b.5, fut9b.6, galnt1, galnt10, galnt11, galnt12,
galnt13, galnt14, galnt16, galnt17, galnt18b, galnt2, galnt3, galnt7, galnt8a.1, galnt8b.1, galnt9, galntl6, gba1, gbe1a, gbe1b, gcnt3, gcnt4a, gcnt7, glt8d1, gmds, gyg2, gys2, has1, has3, large2,
mfng, mgat1a, mgat1b, mgat3a, mgat3b, mgat4a, mgat4b, mgat4c, ogt.2, piga, pigb, pigm, pigp, pigv, pofut1, pofut3, pofut4, poglut2, pomgnt1, pomgnt2, pomt1, pomt2, pygb, pygl, pygmb,
qtgal, qtman, rfng, si:ch1073-440p11.2, si:ch73-91k6.2, si:dkey-199f5.8, stt3b, tmtc1, tmtc3, tmtc4, tymp, uggt1, uggt2, ugt1a1, ugt1a2, ugt1a5, ugt1a6, ugt1ab, ugt2a1, ugt2a4, ugt2a5, ugt2b1, ugt2b5, ugt2b6, ugt5a1,
ugt5a2, ugt5a3, ugt5a4, ugt5a5, ugt5b2, ugt5c3, ugt5e1, ugt5g1, ugt8, zgc:101663, zmp:0000001132

GO term: hexosyltransferase activity
Catalysis of the transfer of a hexosyl group from one compound (donor) to another (acceptor).
Identifier: GO:0016758
Synonyms: transferase activity, transferring hexosyl groups
Parent terms: is a glycosyltransferase activity
Child terms with annotated genes: mannosyltransferase activity (12); 1,4-alpha-glucan branching enzyme activity (2); 4-alpha-glucanotransferase activity (2); oligosaccharyl transferase activity (1); 1,4-alpha-oligoglucan phosphorylase activity (4); acetylglucosaminyltransferase activity (41); acetylgalactosaminyltransferase activity (24); galactosyltransferase activity (20); fucosyltransferase activity (16); glucuronosyltransferase activity (30); glucosyltransferase activity (10); hyaluronan synthase activity (2)
